PMC11525618-mmc1.pdf-148-PBX1_PBX1
Homo sapiens, Harmonizome dataset Rummagene Transcription Factor Associations 2026

Study: PMC11525618
Set type: transcription factor
Association: gene-transcription factor associations from automated text-mining of biomedical literature
Measurement: association by text-mining

Genes (27):
TFEB GTF3C2 STAT6 TEAD1 HCFC1 CEBPG TFAP2A SRF THAP11 BRF1 CREB1 BPTF SF1 GLI3 FOXO3 TFCP2L1 ETV4 SOX15 BDP1 TCF7L2 RFX3 SMAD3 BCL6 KDM5A RBBP5
FOXP1 ZNF143
